# structural constituent of myelin sheath

Organism: Bos taurus
Source: Gene Ontology annotations
Aspect: molecular function
Evidence codes: IBA biological aspect of ancestor; IEA electronic annotation

The action of a molecule that contributes to the structural integrity of the myelin sheath of a nerve.

Genes annotated directly (2):
- MBP (myelin basic protein): enables, IEA
- NCMAP (non-compact myelin associated protein): enables, IEA; IBA

Genes annotated directly: enables, IBA (6):
- CMTM8 (CKLF like MARVEL transmembrane domain containing 8)
- LOC617833 (myelin and lymphocyte protein)
- MAL (mal, T cell differentiation protein)
- MAL2 (mal, T cell differentiation protein 2)
- PLLP (plasmolipin)
- PLP1 (proteolipid protein 1)

Identifier: GO:0019911
Parent terms: is a structural molecule activity
